# integrin alpha6-beta1 complex

Organism: Homo sapiens
Source: Harmonizome dataset COMPARTMENTS Text-mining Protein Localization Evidence Scores
Set type: cellular component
Association: protein-cellular component associations from automated text-mining of biomedical literature
Measurement: association by text-mining

An integrin complex that comprises one alpha6 subunit and one beta1 subunit. (Gene Ontology, GO_0034675)

Genes (60):
- ITGA6 (integrin subunit alpha 6)
- LAMB2 (laminin subunit beta 2)
- ADAM2 (ADAM metallopeptidase domain 2)
- FN1 (fibronectin 1)
- ITGB1 (integrin subunit beta 1)
- ADAM21 (ADAM metallopeptidase domain 21)
- COL25A1 (collagen type XXV alpha 1 chain)
- ITGA3 (integrin subunit alpha 3)
- NTN4 (netrin 4)
- CD151 (CD151 molecule (Raph blood group))
- CD9 (CD9 molecule)
- RRAS (RAS related)
- MYF5 (myogenic factor 5)
- SFMBT1 (Scm like with four mbt domains 1)
- RPSA (ribosomal protein SA)
- MRPL49 (mitochondrial ribosomal protein L49)
- TNC (tenascin C)
- TSPAN8 (tetraspanin 8)
- CCL15 (C-C motif chemokine ligand 15)
- PHYH (phytanoyl-CoA 2-hydroxylase)
- PAX3 (paired box 3)
- LAMA4 (laminin subunit alpha 4)
- FAP (fibroblast activation protein alpha)
- SEBOX (SEBOX homeobox)
- ZP3 (zona pellucida glycoprotein 3)
- TSPAN1 (tetraspanin 1)
- CD47 (CD47 molecule)
- LAMA2 (laminin subunit alpha 2)
- LGALS3 (galectin 3)
- JAM3 (junctional adhesion molecule 3)
- THBS2 (thrombospondin 2)
- VCL (vinculin)
- GLIS2 (GLIS family zinc finger 2)
- PSMC6 (proteasome 26S subunit, ATPase 6)
- PXN (paxillin)
- CNTN1 (contactin 1)
- ITGA5 (integrin subunit alpha 5)
- ITGA1 (integrin subunit alpha 1)
- TRIP10 (thyroid hormone receptor interactor 10)
- ITGA4 (integrin subunit alpha 4)
- FPR2 (formyl peptide receptor 2)
- DSC2 (desmocollin 2)
- TP63 (tumor protein p63)
- CDH2 (cadherin 2)
- MMP2 (matrix metallopeptidase 2)
- MDK (midkine)
- LOX (lysyl oxidase)
- TIAM1 (TIAM Rac1 associated GEF 1)
- LRP6 (LDL receptor related protein 6)
- DAG1 (dystroglycan 1)
- AFDN (afadin, adherens junction formation factor)
- IL1A (interleukin 1 alpha)
- IFNA2 (interferon alpha 2)
- STX2 (syntaxin 2)
- ERBB2 (erb-b2 receptor tyrosine kinase 2)
- EMP2 (epithelial membrane protein 2)
- MCAM (melanoma cell adhesion molecule)
- LRPAP1 (LDL receptor related protein associated protein 1)
- CD44 (CD44 molecule (IN blood group))
- AKT1 (AKT serine/threonine kinase 1)
